Cell type: Macrophages, Pituitary
Species: Mus musculus
Database: singleCellBase
Papers: Pioneer and nonpioneer factor cooperation drives lineage specific chromatin opening
Tissue: Pituitary

Markers, PMID 31444346 (1):
C1qa
